posterior compartment specification
Homo sapiens, Gene Ontology annotations

The process involved in the specification of cell identity in the posterior compartments of the segmented embryo.

Identifier: GO:0007388
Parent terms: is a compartment pattern specification
Aspect: biological process
Evidence codes: TAS traceable author statement

Genes annotated directly (1):
- PBX3 (PBX homeobox 3): involved in, TAS PMID:1682799
